# Infantile neuronal ceroid lipofuscinosis

Organism: Homo sapiens
Source: Enrichr library DisGeNET
Set type: genes associated with a disease
Resource: https://www.disgenet.org

Genes (19):
- DPYSL2 (dihydropyrimidinase like 2)
- TAC1 (tachykinin precursor 1)
- RPS6KB1 (ribosomal protein S6 kinase B1)
- CLN3 (CLN3 lysosomal/endosomal transmembrane protein, battenin)
- PPT1 (palmitoyl-protein thioesterase 1)
- LAMC2 (laminin subunit gamma 2)
- TPP1 (tripeptidyl peptidase 1)
- CASP3 (caspase 3)
- CSF2 (colony stimulating factor 2)
- PPT2 (palmitoyl-protein thioesterase 2)
- SCP2 (sterol carrier protein 2)
- ATP13A2 (ATPase cation transporting 13A2)
- GAP43 (growth associated protein 43)
- PPP5C (protein phosphatase 5 catalytic subunit)
- GFAP (glial fibrillary acidic protein)
- CASP4 (caspase 4)
- VIM (vimentin)
- SIRT1 (sirtuin 1)
- CLN6 (CLN6 transmembrane ER protein)
